Set: Childhood Ganglioneuroblastoma
Species: Homo sapiens
Database: Harmonizome dataset DisGeNET Gene-Disease Associations
Link: https://www.disgenet.org/browser/0/1/0/C4086158
Set type: disease
Association: gene-disease associations curated from genetic association studies
Measurement: genetic association by data aggregation from genome-wide association and other genetic association studies

Genes (27):
ACTB ADRB3 ALK BCL2 CCND1 CD44 CD58 ERBB3 EWSR1 FGF8 FUBP1 GALP GAPDH KDM1A LGALS3 LGMN MYCN NTRK1 PCNA PDLIM5 PHOX2B TH TP53 UCHL1 UQCC2
UTS2 WASF3
